Organism: Homo sapiens
Source: Enrichr library Jensen TISSUES
Set type: genes or proteins expressed in a tissue or cell type
Resource: http://tissues.jensenlab.org/

Genes (13):
CARD16, IL1B, CAPN15, NAA20, MRAP, ZNF675, CFAP126, ASPSCR1, BCKDHA, ANKLE1, TNF, CFL1, SELENON

Gene list: Ankle_joint
